Organism: Homo sapiens
Source: Harmonizome dataset GeneRIF Biological Term Annotations
Set type: biological term
Association: gene-biological term associations from literature-supported statements describing functions of genes
Measurement: association by literature curation

Genes (17):
ANXA7, AQP3, BCAM, CD47, EPO, ERMAP, FTH1, FTMT, HBG1, ICAM1, ITGA4, ITGB1, RAP1A, RAP2A, SLC9A1, TFRC, UCP2

Gene set: reticulocytes
